Compounds and their targets, Probes & Drugs
Organism: Homo sapiens

PD232395: NPSR1 (biochemical pActivity 4.8); L3MBTL1 (biochemical pActivity 4.55)
WAY-273314: NPSR1 (biochemical pActivity 4.9)
WAY-329034: NPSR1 (biochemical pActivity 4.9)
WAY-624921: NPSR1 (biochemical pActivity 4.9)
WAY-340046: NPSR1 (biochemical pActivity 4.9)
WAY-623981: NPSR1 (biochemical pActivity 4.9)
PD230816: NPSR1 (biochemical pActivity 4.9)
PD233751: NPSR1 (biochemical pActivity 4.9)
PD228951: NPSR1 (biochemical pActivity 4.9); ALDH1A1 (biochemical pActivity 4.35)
PD230118: NPSR1 (biochemical pActivity 4.9); ALDH1A1 (biochemical pActivity 5.35); RORC (biochemical pActivity 4.7)
WAY-334256: NPSR1 (biochemical pActivity 4.9); HTT (biochemical pActivity 4.45)
PD227886: NPSR1 (biochemical pActivity 4.9); KDM4E (biochemical pActivity 4.4); FTL (biochemical pActivity 5.5)
PD226076: NPSR1 (biochemical pActivity 4.9); MAPK1 (biochemical pActivity 5.8); AMPC (biochemical pActivity 5.1)
PD129083: NPSR1 (biochemical pActivity 4.9); NPFFR2 (cellular pActivity 6.0)
NALTRINDOLE HYDROCHLORIDE: NPSR1 (biochemical pActivity 4.9); PMP22 (biochemical pActivity 4.42); MTOR (cellular pActivity 4.73)
WAY-298313: NPSR1 (biochemical pActivity 4.9); SMN1 (biochemical pActivity 5.25); NS1 (biochemical pActivity 5.5)
WAY-382299: NPSR1 (biochemical pActivity 5.0)
WAY-334296: NPSR1 (biochemical pActivity 5.0)
WAY-353756: NPSR1 (biochemical pActivity 5.0)
PD228079: NPSR1 (biochemical pActivity 5.0)
PD232437: NPSR1 (biochemical pActivity 5.0)
PD231774: NPSR1 (biochemical pActivity 5.0); FTL (biochemical pActivity 4.6)
PD230296: NPSR1 (biochemical pActivity 5.0); GAA (biochemical pActivity 5.2)
PD231834: NPSR1 (biochemical pActivity 5.0); KDM4E (biochemical pActivity 4.75)
PD230136: NPSR1 (biochemical pActivity 5.0); LMNA (biochemical pActivity 4.95); MAPT (biochemical pActivity 4.68)
WAY-631668: NPSR1 (biochemical pActivity 5.0); MAPT (biochemical pActivity 4.35); ALDH1A1 (biochemical pActivity 4.75)
ML261: NPSR1 (biochemical pActivity 5.0); MAPT (biochemical pActivity 5.4)
WAY-298675: NPSR1 (biochemical pActivity 5.0); POLB (biochemical pActivity 4.5)
PD233629: NPSR1 (biochemical pActivity 5.0); RORC (biochemical pActivity 5.9)
PD229729: NPSR1 (biochemical pActivity 5.0); TSHR (biochemical pActivity 4.7); MAPT (biochemical pActivity 4.6)
PD233584: NPSR1 (biochemical pActivity 5.1); ALDH1A1 (biochemical pActivity 4.45)
PD232374: NPSR1 (biochemical pActivity 5.2); ALDH1A1 (biochemical pActivity 4.72); KDM4E (biochemical pActivity 5.5)
WAY-237387: NPSR1 (biochemical pActivity 5.3)
PD230035: NPSR1 (biochemical pActivity 5.3)
PD229122: NPSR1 (biochemical pActivity 5.3); ALDH1A1 (biochemical pActivity 4.9)
PD233245: NPSR1 (biochemical pActivity 5.3); CYP2C9 (biochemical pActivity 5.7); CYP3A4 (biochemical pActivity 5.45)
PD230855: NPSR1 (biochemical pActivity 5.3); HSD17B10 (biochemical pActivity 5.05); KDM4E (biochemical pActivity 4.55)
CL-394897: NPSR1 (biochemical pActivity 5.4); AMPC (biochemical pActivity 4.1); TSHR (biochemical pActivity 4.6)
PD226780: NPSR1 (biochemical pActivity 5.4); KMT2A (biochemical pActivity 4.85); MEN1 (biochemical pActivity 4.85)
PD233932: NPSR1 (biochemical pActivity 5.4); POLB (biochemical pActivity 6.85)
